phenethyl isothiocyanate
Homo sapiens, Harmonizome dataset CTD Gene-Chemical Interactions

An isothiocyanate having a phenethyl group attached to the nitrogen. It is a naturally occurring compound found in some cruciferous vegetables (e.g. watercress) and is known to possess anticancer properties. (Chemical Entities of Biological Interest Ontology, CHEBI_351346)

Link: http://ctdbase.org/detail.go?type=chem&acc=C058305
Set type: chemical
Association: gene-chemical associations by manual literature curation
Measurement: association by literature curation

Genes (88):
- ABCC2 (ATP binding cassette subfamily C member 2)
- ACTA2 (actin alpha 2, smooth muscle)
- ACTB (actin beta)
- ADAM7 (ADAM metallopeptidase domain 7)
- AKR7A3 (aldo-keto reductase family 7 member A3)
- APAF1 (apoptotic peptidase activating factor 1)
- ATP5F1B (ATP synthase F1 subunit beta)
- ATP5ME (ATP synthase membrane subunit e)
- ATP5MG (ATP synthase membrane subunit g)
- AURKB (aurora kinase B)
- BAX (BCL2 associated X, apoptosis regulator)
- BCL2 (BCL2 apoptosis regulator)
- BCL2L1 (BCL2 like 1)
- BID (BH3 interacting domain death agonist)
- CASP3 (caspase 3)
- CASP8 (caspase 8)
- CASP9 (caspase 9)
- CAT (catalase)
- CYB5B (cytochrome b5 type B)
- CYCS (cytochrome c, somatic)
- CYP1A1 (cytochrome P450 family 1 subfamily A member 1)
- CYP1A2 (cytochrome P450 family 1 subfamily A member 2)
- CYP2E1 (cytochrome P450 family 2 subfamily E member 1)
- CYP3A4 (cytochrome P450 family 3 subfamily A member 4)
- DIABLO (diablo IAP-binding mitochondrial protein)
- EPHX1 (epoxide hydrolase 1)
- FBXO41 (F-box protein 41)
- GSR (glutathione-disulfide reductase)
- GSTA5 (glutathione S-transferase alpha 5)
- GSTM1 (glutathione S-transferase mu 1)
- GSTP1 (glutathione S-transferase pi 1)
- HMOX1 (heme oxygenase 1)
- HNRNPF (heterogeneous nuclear ribonucleoprotein F)
- HNRNPK (heterogeneous nuclear ribonucleoprotein K)
- HSPA4 (heat shock protein family A (Hsp70) member 4)
- HSPB1 (heat shock protein family B (small) member 1)
- HSPE1 (heat shock protein family E (Hsp10) member 1)
- HSPH1 (heat shock protein family H (Hsp110) member 1)
- IL1B (interleukin 1 beta)
- IL6 (interleukin 6)
- MCL1 (MCL1 apoptosis regulator, BCL2 family member)
- MIPOL1 (mirror-image polydactyly 1)
- MKI67 (marker of proliferation Ki-67)
- MYL6 (myosin light chain 6)
- NDUFA2 (NADH:ubiquinone oxidoreductase subunit A2)
- NFE2L2 (NFE2 like bZIP transcription factor 2)
- NOTCH1 (notch receptor 1)
- NOTCH2 (notch receptor 2)
- NQO1 (NAD(P)H quinone dehydrogenase 1)
- NUDC (nuclear distribution C, dynein complex regulator)
- PAPPA (pappalysin 1)
- PSMA3 (proteasome 20S subunit alpha 3)
- PSMC3 (proteasome 26S subunit, ATPase 3)
- PTGS2 (prostaglandin-endoperoxide synthase 2)
- RAB15 (RAB15, member RAS oncogene family)
- RANBP1 (RAN binding protein 1)
- RPLP2 (ribosomal protein lateral stalk subunit P2)
- RPS21 (ribosomal protein S21)
- S100A10 (S100 calcium binding protein A10)
- SF3A3 (splicing factor 3a subunit 3)
- SMARCE1 (SWI/SNF related BAF chromatin remodeling complex subunit E1)
- STAT1 (signal transducer and activator of transcription 1)
- SUCLG2 (succinate-CoA ligase GDP-forming subunit beta)
- TNF (tumor necrosis factor)
- TP53 (tumor protein p53)
- TPD52L2 (TPD52 like 2)
- TPM1 (tropomyosin 1)
- TPM3 (tropomyosin 3)
- TPM4 (tropomyosin 4)
- TUBA1A (tubulin alpha 1a)
- TUBA3D (tubulin alpha 3d)
- TUBA4A (tubulin alpha 4a)
- TUBB1 (tubulin beta 1 class VI)
- TUBB2A (tubulin beta 2A class IIa)
- TUBB3 (tubulin beta 3 class III)
- TXN (thioredoxin)
- TXNRD1 (thioredoxin reductase 1)
- UCHL1 (ubiquitin C-terminal hydrolase L1)
- UGT1A6 (UDP glucuronosyltransferase family 1 member A6)
- USP14 (ubiquitin specific peptidase 14)
- VCP (valosin containing protein)
- VIM (vimentin)
- XIAP (X-linked inhibitor of apoptosis)
- YWHAB (tyrosine 3-monooxygenase/tryptophan 5-monooxygenase activation protein beta)
- YWHAE (tyrosine 3-monooxygenase/tryptophan 5-monooxygenase activation protein epsilon)
- YWHAH (tyrosine 3-monooxygenase/tryptophan 5-monooxygenase activation protein eta)
- YWHAQ (tyrosine 3-monooxygenase/tryptophan 5-monooxygenase activation protein theta)
- YWHAZ (tyrosine 3-monooxygenase/tryptophan 5-monooxygenase activation protein zeta)
